Organism: Danio rerio
Source: Alliance of Genome Resources curated wild-type expression
Aspect: zebrafish anatomy

Genes expressed here (9):
- foxd3 (forkhead box D3): (Pharyngula:Prim-25, RNA in situ) PMID:16364284; (Pharyngula:Prim-25, immunohistochemistry) PMID:16364284
- ret (ret proto-oncogene receptor tyrosine kinase): (Pharyngula:Prim-15, RNA in situ) PMID:18436202; (Pharyngula:Prim-15, RNA in situ) PMID:15817223; 6 more
- elavl3 (ELAV like RNA binding protein 3): (Pharyngula:Prim-25, immunohistochemistry) PMID:18417109
- gfra1b (gdnf family receptor alpha 1b): (Pharyngula:Prim-25, RNA in situ) PMID:11237470; (Pharyngula:Prim-25, RNA in situ) PMID:14660438
- gfra1a (gdnf family receptor alpha 1a): (Pharyngula:Prim-25, RNA in situ) PMID:14660438; (Pharyngula:Prim-25, RNA in situ) PMID:11237470
- l1cama (L1 cell adhesion molecule, paralog a): (Pharyngula:Prim-25, RNA in situ) PMID:18565740
- phox2bb (paired like homeobox 2Bb): (Pharyngula:Prim-25, RNA in situ) PMID:16364284; (Pharyngula:Prim-25, RNA in situ) PMID:14660438; 3 more
- crestin (crestin): (Pharyngula:Prim-15, RNA in situ) PMID:18436202; (Pharyngula:Prim-15, RNA in situ) PMID:18781646; 5 more
- sox10 (SRY-box transcription factor 10): (Pharyngula:High-pec, RNA in situ) PMID:15817223; (Pharyngula:Prim-15, RNA in situ) PMID:15817223; 1 more

Structure: presumptive enteric nervous system
Presumptive structure fated to become enteric nervous system.  Develops from the vagal neural crest.
Identifier: ZFA:0001334
Parent terms: is a anatomical entity; is a presumptive structure
